ZBTB7B (Homo sapiens): relations recorded in MSigDB transcription factor motif sets

ZBTB7B has its expression controlled by ELF2; ELK1; ETS2; GATA1; GATA6; LMO2; MAZ; SREBF1; TCF3.